# autosomal recessive distal hereditary motor neuronopathy 4

Organism: Mus musculus
Source: Alliance of Genome Resources disease annotations
Evidence codes: IEA electronic annotation

An autosomal recessive distal hereditary motor neuronopathy characterized by onset in early childhood of rapidly progressing proximal muscle weakness with an early involvement of foot and hand muscles that has material basis in homozygous or compound heterozygous mutation in PLEKHG5 on 1p36.31.

Associated genes (1):
- Plekhg5 (pleckstrin homology and RhoGEF domain containing G5): implicated via orthology, IEA based on PLEKHG5 (Hsa)

Identifier: DOID:0111213
Synonyms: autosomal recessive distal spinal muscular atrophy 4; autosomal recessive distal spinal muscular atrophy type 4; autosomal recessive lower motor neuron disease with childhood onset; distal hereditary motor neuropathy, autosomal recessive 4; distal spinal muscular atrophy type 4; DSMA4
Parent terms: is a autosomal recessive distal hereditary motor neuronopathy
